# IAP INHIBITOR HGS1029

Organism: Homo sapiens
Source: DGIdb

Targets (4):
- BIRC2 (baculoviral IAP repeat containing 2): TdgClinicalTrial
- BIRC3 (baculoviral IAP repeat containing 3): TdgClinicalTrial
- BIRC5 (baculoviral IAP repeat containing 5): TdgClinicalTrial
- XIAP (X-linked inhibitor of apoptosis): TdgClinicalTrial
